GO term: COPI-coated vesicle budding
Species: Homo sapiens
Database: Gene Ontology annotations
Description: The evagination of a Golgi membrane, resulting in formation of a COPI-coated vesicle.
Identifier: GO:0035964
Synonyms: COPI vesicle budding
Parent terms: is a vesicle budding from membrane; part of Golgi vesicle transport
Child terms with annotated genes: COPI coating of Golgi vesicle (6)
Aspect: biological process
Evidence codes: IDA direct assay

Genes annotated directly (2):
- ARF1 (ARF GTPase 1): involved in, IDA (part of retrograde vesicle-mediated transport, Golgi to endoplasmic reticulum) PMID:8253837
- TMED10 (transmembrane p24 trafficking protein 10): involved in, IDA PMID:10052452

Further genes annotated to more specific terms (5):
ARFGAP2, ARFGAP3, GBF1, TMED2, TMED9
